# resistance to chemicals: decreased (Congo Red)

Organism: Nakaseomyces glabratus CBS 138
Source: Candida Genome Database phenotype annotations

Genes whose perturbation gives this phenotype (23):
- ADA2 (chromatin-binding transcription regulator ADA2): null, homozygous diploid, classical genetics PMID:29311082; null, haploid, large-scale survey PMID:24945925
- ANP1 (Anp1p): null, haploid, large-scale survey PMID:24945925
- CBK1 (serine/threonine protein kinase CBK1): null, haploid, large-scale survey PMID:24945925
- CNA1: null, haploid, classical genetics PMID:22690377; null, haploid, large-scale survey PMID:24945925
- CNB1 (calcineurin regulatory subunit B): null, haploid, classical genetics PMID:20100876; null, haploid, classical genetics PMID:22690377; null, haploid, large-scale survey PMID:24945925
- CNE1 (calnexin): null, haploid, large-scale survey PMID:24945925
- CRZ1 (DNA-binding transcription factor CRZ1): null, haploid, classical genetics, moderate decrease in resistance PMID:20100876
- ERG6 (sterol 24-C-methyltransferase): null, haploid, classical genetics PMID:36047961
- KRE1 (Kre1p): null, haploid, large-scale survey PMID:24945925
- KRE5 (Kre5p): repressible, haploid, classical genetics, under repressive conditions PMID:27548283
- KTR2 (mannosyltransferase KTR2): null, haploid, large-scale survey PMID:24945925
- MNN10 (alpha-1,6-mannosyltransferase): null, haploid, large-scale survey PMID:24945925
- NGK1 (hexokinase): overexpression, haploid, classical genetics, After 1 day on medium containing GlcNAc PMID:41769087
- OST3 (dolichyl-diphosphooligosaccharide--protein glycotransferase OST3): null, haploid, large-scale survey PMID:24945925
- RAD6 (E2 ubiquitin-conjugating protein RAD6): null, haploid, classical genetics PMID:40850399
- SET1 (histone methyltransferase SET1): null, haploid, classical genetics PMID:36108742
- SET2 (histone methyltransferase SET2): null, haploid, classical genetics PMID:36108742
- SET3 (histone-binding protein SET3): null, haploid, classical genetics PMID:36108742
- SET6 (Set6p): null, haploid, classical genetics PMID:36108742
- SLG1 (Slg1p): null, haploid, large-scale survey PMID:24945925
- SLT2 (mitogen-activated serine/threonine-protein kinase SLT2): null, haploid, classical genetics PMID:20214686
- UBP10 (ubiquitin-specific protease UBP10): null, haploid, classical genetics PMID:41481127
- VIG9: null, haploid, large-scale survey PMID:24945925

Parent terms: is a resistance to chemicals: decreased
